Organism: Homo sapiens
Source: ChEA3 tissue library, innate immunity
Content: genes co-expressed with the factor in samples of this tissue

Co-expressed genes (300):
SERTAD4BP, WDR90, GTF2IP13, RP11-726G23.8, USP9YP31, RAB9AP2, RPS28P1, MTND4LP26, UBE2Q2P4Y, UBE2Q2P5Y, ELANE, AC010141.1, SAMD10, KRTAP13-2, RPS29P2, ABCC9, AC004004.2, CYP4F3, TAF9P1, TAF9P2, UGT2A2, RP11-758I14.2, CYP46A4P, OR4R3P, CU104787.1,
RP11-736G13.2, PRTN3, AC010655.1, CTD-2537L20.1, RP11-27G13.5, RP11-710N8.3, CDY15P, MTND4P28, TSPY23P, RP5-1014O16.1, RBMY2GP, RPL32P14, WI2-2221J1.1, RARRES2P9, CYP4F30P, RP11-368E13.1, ISL2, OR10G8, RP11-453N3.1, RP11-373N24.2, OR6M2P, RP3-380C13.2, IGHV3-37, RP11-22K10.1, DEFB113,
FBRSL1, RP11-435I3.1, OR5T3, RP11-1113C11.2, TRAPPC2P4, OR5D18, RP11-500K19.2, RP4-608O15.4, RP11-814M22.2, TUBB8P2, OR4C13, TAB3P1, RP11-326A19.2, RPS3AP17, RP11-550A9.1, SMCO4P1, SGO1P2, CTD-3051L14.13, RP11-109F19.1, RP11-684B20.1, OR5BN2P, RP11-60C6.6, FRG2GP, OR5T2, RP11-1281K21.9,
OR5F1, RP11-485B17.10, LA16C-431H6.6, SERPINA15P, SPINT4, TUBBP11, CETN1, TRIM53CP, RP11-278L15.3, CTB-47B8.4, OR55B1P, RP11-728L1.1, NEK4P3, RP11-693I21.1, OR6M3P, RP11-81B23.1, RP11-627K11.5, CFHR4, OR11I1P, CH17-60O17.6, OR52B1P, RP11-72M10.2, RP11-529A4.9, OBP2B, PPP1R26P5,
RP11-281B1.2, RP11-515C16.7, RP11-273P3.1, SPATA31A5, CLUHP5, SUMO2P2, CUL4AP1, ACTL9, FMO11P, FAM47B, AC006548.26, OR4F4, SCGB2A2, AC090283.3, KRT18P36, RP5-945F2.1, OR10H5, MTCYBP20, RP4-639J15.2, CDY20P, OR4G3P, TRGV11, CALML5, RP11-450H5.4, OR5B17,
OR2AI1P, KNOP1P4, EXOGP1, REXO1L8P, OR6C70, RP11-321E2.8, ANO7, CTD-2022H16.1, NEBL, CCDC34P1, SERBP1P4, AC009065.1, OR51N1P, PROS2P, DEFB134, RP5-1059H15.1, RP11-78E6.1, GP6, ECM1P1, RP11-500G9.1, PDCL3P1, MTND5P33, OR5P4P, RP11-702C7.1, PPP6R2P1,
OR51D1, RP11-160C18.5, GFRA4, TSEN2P1, FYB2, OR2AJ1, RP11-75A9.1, PRELID3BP7, DEFB118, SPANXN1, MGAT4C, OR8U8, USP17L1, OR7E91P, VN1R48P, MTND6P24, RP11-285M22.2, AC087762.1, SPATA19, OR5BE1P, RP11-356I18.1, OR2J3, RP11-802O23.4, RP3-450M14.1, RP11-138A23.1,
RPL23AP22, SNRPGP17, TMEM248P1, AC010468.3, DRD3, RP11-572H4.1, RP11-597K23.1, AC009238.8, RP11-360K13.2, PANX3, OR7C2, RP11-424E7.5, DUX4L28, TAAR3P, MUC22, RPSAP2, AC005351.1, HMGB3P12, RP11-323C15.1, ADGB, RP11-66N5.2, OR52A4P, MTCO3P16, PRPF19P1, RP11-344G13.2,
WFIKKN1, TUBA3C, HMGN1P11, LL22NC03-84E4.11, RP11-681L4.2, RP1-85D24.3, MAGEC2, TERF1P4, REG1B, OR52R1, HMGB3P26, PROSER3, RP11-537H15.4, TAS2R39, ATP4A, CTD-2522B17.8, FAM120C, TSPY3, OR5D2P, IRX1P1, RETNLB, CBX3P8, OR4G1P, AFM, NPM1P2,
OR7E156P, AFG3L2P1, RP5-837O21.8, CCDC63, AE000661.36, DEFB127, KRT17P4, PRR18, RPS26P30, GPS2P2, PHF2P2, KRT18P13, GGTLC2, KRTAP8-1, OR5M10, RPL34P29, AC087499.7, TBX22, RP11-404G16.2, LLNLR-304A6.2, ARF4P2, RP11-341G2.3, FRG2EP, RP11-953B20.2, RPL23AP86,
VDAC2P1, SCGB1D4, LLNLR-276E7.1, OFD1P12Y, TUBBP9, SMIM21, RP11-582E3.5, OR6C3, RP11-456N14.6, AC013442.1, PRRT4, CCNL2P1, GRM6, AP001187.11, MPO, DRD1, CTD-2319I12.3, RP11-1281K21.3, RP11-392E22.9, ANGPTL5, SLC27A5, RP11-473E1.1, STK33P1, TFAP2D, NTNG2,
RP11-1H8.4, RPL31P49, SNX18P2, KIF18BP1, RP11-486O13.5, ACTR3BP2, RP11-310K10.1, SF3A2, KYNUP3, AP002414.1, SNX18P3, IGHVII-65-1, TCP11X2, RP11-158C21.3, ZNF736P11Y, TRIM42, MTND2P22, AC073551.1, RP11-340I6.5, RP11-58H15.3, AC107399.1, RP11-633G11.1, IGHV1OR15-9, CCND3P1, SQSTM1P1

Transcription factor: PITX1 (paired like homeodomain 1)
